# Basal cell carcinoma

Organism: Homo sapiens
Source: Enrichr library PheWeb 2019
Set type: genes mapped to variants associated with a trait
Resource: http://pheweb.sph.umich.edu/

Genes (50):
ACACB ADARB2 AGR2 ALKBH2 ARHGAP8 ASIP BPIFA2 BPIFB1 CBFA2T2 CDK5RAP1 CENPBD1P CHMP4B CYSLTR2 DBNDD1 DCAF5 DEF8 EDEM2 ENSG00000198211 FRMD1 FYRD1 HLA-DQB1 IRF4 MC1R MMP24 MUC8
NOX4 PIGU POM121L12 PRDM7 PRR5-ARHGAP8 PTCHD4 RAI2 RALY RRP15 RSPO1 SDK2 SH3GL2 SNTA1 SPATA8 SPRED1 TCP10L2 TGFB2 TP53 TYR UNC93A UNG WRNIP1 ZMYND8 ZNF341 ZNF385B
